Organism: Homo sapiens
Source: ChEA3 tissue library, other lower GI
Content: genes co-expressed with the factor in samples of this tissue

Co-expressed genes (300):
FLII, MAN2C1, ARHGEF1, GBA2, ENTPD6, PGGHG, MINK1, SNRNP70, MUS81, PFKL, HECTD3, KIFC2, CEP170B, MGAT4B, DHX16, CTTN, CHMP4B, MVP, CTSZ, CDK5RAP3, SREBF1, MAPK8IP3, LENG8, ACAP3, CDK9,
GGA3, DNAJC5, NADSYN1, DGKZ, TRAPPC14, TAF1C, TUBGCP6, GRAMD4, PRKCD, PARP10, AKAP17A, SRC, POLG, HDGF, U2AF2, CAPN15, WDR1, AKAP8L, NIBAN2, ANAPC2, PFN1, TTC7A, DOT1L, MICAL1, NHSL3,
DLST, DENND4B, UBA7, NADK, ULK3, GRK2, DVL1, SDHA, NFE2L1, NDRG1, MAFK, MIGA2, GAK, TRIM26, SMG5, ZBTB7B, TCIRG1, MICALL2, DDX23, USP19, WDR6, SLC12A7, TRIP10, MAU2, DGKQ,
CALCOCO1, TMEM94, NBEAL2, DHX38, EPS8L2, ACADVL, PPP1R12C, ITPR3, PHYKPL, PLEC, LPIN3, MLLT6, LRCH4, DENND1C, HCG4P11, FHIP1B, TRAF4, TSPAN17, PCNX3, CNOT12, ALDOA, MYO15B, ARHGAP27, SH3BP5L, ENGASE,
TBC1D9B, BCL2L2, MIB2, CBX7, TMBIM1, WWP2, JUP, RP11-514P8.6, SDF4, PNPLA2, NUCB1, ABHD17A, CHMP1A, EEIG1, CDC42BPG, FAM193B, ZER1, ANXA11, MAST2, SEMA4B, SPINT1, APH1A, KCTD5, P4HB, MOGS,
DAB2IP, IRAK1, BCAR1, PXN, ARAP1, SEC24C, KIF1C, RNPEP, RAB35, CTSD, DNM2, TAOK2, USF1, AAMP, TPD52L2, TPCN1, OGDH, EFHD2, KHNYN, TRPC4AP, ACO2, CCNL2, GNB1, CTDSP2, PLCB3,
LZTR1, EHBP1L1, GTPBP2, TRPM4, ARHGEF16, TNFRSF14, SBF1, TNIP1, DIAPH1, INPP5E, FBXL6, MTFR1L, TYMP, RP11-434D2.10, TOM1L2, MYO18A, NXF1, CYTH1, BSDC1, DAZAP2, TSNARE1, HIP1R, RAPGEFL1, CHAD, HNRNPF,
SENP3, ACSS2, NAXD, CHTF8, CC2D1B, MFN2, VEGFA, KLF13, PLXNB1, ANO9, ALS2CL, STK25, TMEM259, PHRF1, VAV2, ECHDC2, SLC25A28, REPIN1, AKT1, FAM156B, ZNF862, PKD1P1, ERGIC1, FHIP2B, TPRG1L,
MYO9B, LRP10, CDC42BPB, SACK1E, BAK1, CAMKK2, LEMD2, MYL12B, FBRS, TNS2, CTC-435M10.3, ANO8, ATXN7L3, SLC26A6, EEF2, IRF9, GUCD1, ISY1-RAB43, HLA-A, RUSF1, RAB11FIP3, GMIP, TMEM63B, PYGO2, STK11,
ATP5F1B, SCRIB, RALGDS, RETSAT, CCAR2, EPS8L3, MTCH1, SH2B2, CARD10, ZNF276, FRMD8, TYK2, ZMIZ2, ILRUN, BRD1, HNRNPUL2-BSCL2, RP11-958N24.1, RP11-343C2.11, GRB2, SBNO2, TMEM127, SSH3, DNAJC11, LMBR1L, CRAT,
UCKL1, ATXN2L, CERK, MGAT1, MAP3K11, TBC1D10C, DCAF8, SUN1, MBD6, MAPK3, HNRNPL, COPG1, PLXNB2, TBC1D3L, MAEA, PPP4C, GET4, SIN3B, RER1, SEPHS2, FTLP12, CSNK1G2, DDX39B, TP53INP2, LPCAT4,
MLXIP, GRIPAP1, RNF220, MED15, AC096582.9, MST1R, MBD1, RGS11, NGEF, MYD88, VASP, SRRM2, MLXIPL, MTA2, ZNF444P1, IKBKB, BTBD6, PAN2, EIF4H, NPIPA1, QARS, CYP27A1, BTN2A1, SRPRA, ZDHHC5

Transcription factor: STAT6 (signal transducer and activator of transcription 6)
